Organism: Xenopus tropicalis
Source: Gene Ontology annotations
Aspect: biological process
Evidence codes: IBA biological aspect of ancestor; IEA electronic annotation

Genes annotated directly (3):
- optn (optineurin): involved in, IBA
- tmed5 (transmembrane p24 trafficking protein 5): involved in, IBA
- vamp4 (vesicle associated membrane protein 4): acts upstream of or within, IEA

GO term: Golgi ribbon formation
The formation of a continuous ribbon of interconnected Golgi stacks of flat cisternae.
Identifier: GO:0090161
Parent terms: is a Golgi organization
